Organism: Mus musculus
Source: miEAA, miRTarBase mature

microRNAs (7):
mmu-miR-15a-5p, mmu-miR-301b-3p, mmu-miR-34b-5p, mmu-miR-425-5p, mmu-miR-541-5p, mmu-miR-7b-5p, mmu-miR-9-5p

microRNA set: Traf3
